ZNF140
Homo sapiens, miEAA, NPInter mature

microRNAs (6):
- hsa-miR-130a-3p
- hsa-miR-23a-3p
- hsa-miR-23b-3p
- hsa-miR-23c
- hsa-miR-376a-3p
- hsa-miR-376b-3p
